negative regulation of protein refolding
Sus scrofa, Gene Ontology annotations

Any process that decreases the rate, frequency, or extent of protein refolding. Protein refolding is the process carried out by a cell that restores the biological activity of an unfolded or misfolded protein, using helper proteins such as chaperones.

Identifier: GO:0061084
Parent terms: is a regulation of protein refolding; is a negative regulation of protein folding
Regulates: negatively regulates protein refolding
Aspect: biological process
Evidence codes: IEA electronic annotation

Genes annotated directly (1):
- SNRNP70 (small nuclear ribonucleoprotein U1 subunit 70): involved in, IEA
